# wobble position ribose methylation

Organism: Dictyostelium discoideum
Source: Gene Ontology annotations
Aspect: biological process
Evidence codes: IBA biological aspect of ancestor; ISS sequence or structural similarity

The process in which the ribose base of the nucleotide at position 34 in the anticodon of a tRNA is post-transcriptionally methylated at the 2'O position.

Genes annotated directly (1):
- fsjA (rRNA -methyltransferase): involved in, ISS; IBA

Identifier: GO:0002130
Parent terms: is a tRNA nucleoside ribose methylation
